microRNA set: RSPO1
Species: Homo sapiens
Database: miEAA, miRTarBase mature

microRNAs (23):
hsa-miR-101-5p, hsa-miR-129-1-3p, hsa-miR-129-2-3p, hsa-miR-147a, hsa-miR-223-5p, hsa-miR-24-1-5p, hsa-miR-24-2-5p, hsa-miR-297, hsa-miR-335-5p, hsa-miR-3651, hsa-miR-3911, hsa-miR-3923, hsa-miR-4272, hsa-miR-4687-5p, hsa-miR-4795-3p, hsa-miR-511-3p, hsa-miR-567, hsa-miR-574-5p, hsa-miR-644a, hsa-miR-6507-5p, hsa-miR-6758-3p, hsa-miR-6779-3p, hsa-miR-6867-5p
